# En1 (mouse)

Organism: Mus musculus
Source: Enrichr library TRANSFAC and JASPAR PWMs
Set type: genes with a predicted binding motif of a transcription factor near the promoter
Resource: http://jaspar.genereg.net/html/DOWNLOAD/

Genes (956):
Nfya, P2ry12, Or8c17, A230056P14Rik, Myocd, Or56b1, Tlr8, Pex11g, Fbxo24, Ly6f, Cyp2d10, Or10ak7, Prss48, Fbll1, Cd276, Arl9, Cym, Slc22a29, Cabin1, Prss53, Ankrd46, Reg1, Psma8, Ngb, Or7e176,
Lrrc32, Fut9, Or9g10, Paxip1, Fbxl21, Wdtc1, Emp3, Kcnt1, Caln1, Mir1969, Psmg3, Nlrc3, Or1f12, Trarg1, Mirt1, Nrxn3, Bcl9l, Pdzk1, Sugp1, Ache, Plekhg1, Cdh22, Mir297a-3, Lgals3bp, Prl2c5,
Ager, Lrrc8b, Or5g29, Mir7-2, Pds5b, Mir140, Btnl2, Scyl3, Zfp704, Or8g21, Thpo, Nprl3, Krtap1-5, Bglap2, Or2t44, Tmcc2, Lin37, Gpat3, Hsbp1l1, Slc2a12, Sav1, Tram1, Npas4, Adarb1, Usp11,
Sack1e, Ldlr, Cavin3, Vmn1r36, Hmgb1-rs17, Vwa5b2, Ermardl1, Arf4, Cwc27, Dmbx1, Hmbs, Klrd1, Mrps21, Tcf20, Magec2, Aarsd1, Mapk4, Cdh19, Abhd13, Dus2, Pwwp4a, Tbca, Zcchc7, Sec14l1, Amy1,
Zfat, Capn11, Plekha2, Rc3h1, Or5b94, Hecw1, Nfkb2, H2al1m, Hsf4, Cdc42ep5, Plekha8, Gfi1b, Pramel24, Cdc73, Megf6, Tcn2, Grk3, Mtrnr2l7, P2rx4, Mucl2, Dcun1d5, Retreg3, Or8b50, Gdf6, Esp6,
Or2aj4, Ppp4r1, Pus1, Sptlc3, Adam15, Psmd10, Entpd4, Or2b6, Ptbp2, Gcnt1, Ndufa13, F2rl3, Ppp2r5a, Appl1, Or1ab2, Sncaip, Flt4, Prss38, Scarna17, Tmem64, Mtrf1l, Crebrf, Cend1, Mir3109, Or51aa5,
Tmem215, Zic1, Zfp941, Mir344, Il23a, Ms4a4d, Or51v8, Zfp239, Aimp2, Krtap4-16, Defb19, Med23, Sox10, Gtf2a1l, Eif3m, Ifrd1, Lrrc23, Galnt10, Zfp12, Magea3, Zfp536, Adcy4, Pmch, Klf4, Tymp,
Serpinb6a, Cisd2, Cdca5, Lhfpl5, 2900041M22Rik, Uts2r, Psap, Edrf1, Nsrp1, Wwp1, St8sia2, Ankzf1, Dnmt1, Serpina3f, Cep350, Pik3cd, Ark2c, Ncam1, Tec, Plcd4, Mgat5, Vmn2r-ps54, Ccdc28b, Igf2bp2, Klhdc9,
Capza1b, Serhl, Or12e8, Sbspon, Gm5779, Adgrl4, Gm6654, Plekha4, Sarm1, Shcbp1l, Cerkl, Prdx6, Gdf2, Tut1, Borcs5, Ifit1bl2, Dusp21, Srf, Scrn2, Syncrip, Arhgef10, Mafb, Hao2, Klk5, Plekhm2,
Fbxo44, Emp1, F8a, Tshb, Dock9, B4galt2, Smad2, D630045J12Rik, Mir678, Iqcm, Mrpl38, Gria3, Fxyd1, Morc4, Klk1b3, Mgme1, Ppp1r18, Vmn2r57, Ankfn1, Lipt2, Hibadh, As3mt, Znrd2, Ctdsp2, Rorb,
Tm7sf2, Serpinb13, Selenoh, Vmn2r81, Smad5, Plek, Nat9, Foxk2, Abcc8, Mir344d-3, Pate3, Mfap4, Tep1, Kcnk5, Casr, Mir3092, Nrep, Galr1, Nudt6, Lman2, Gjb2, Cap2, Pdik1l, Nek1, Stk32c,
Krtap3-3, Ooep, Bnip5, Vwce, Calr4, Hvcn1, Acss2, Tinagl1, Gas6, BC002230, Actr3, Trib3, Uchl1, Ptpn22, Lipm, Pgbd1, Tril, Abhd17a, Aco2, Fdxr, Gm11110, Tmprss4, Ntrk2, 4932414J04Rik, Eid1,
BC048562, 3110040N11Rik, Etfdh, Gpr149, Krtap13-22, Pofut4, Usp17ld, Trim7, Or4e5, Arcn1, Drc5, Lce1d, Pramel25, Phf11d, Pigm, Ttll2, Tube1, Or10p21, Itpripl2, Il22b, Dapl1, Or10ak12, Dancr, Krtap4-20, Triobp,
Or6d12, Chn1, Ripk4, Or4a27, Meis1, Moxd1, Prcc, Or12k7, Plekhb2, Nup107, Wfdc6a, Tnfrsf13c, Clcnka, Pik3cg, Pcolce2, Hmgb3, Ncoa7, Cdk19, Cngb1, Mcur1, Pag1, Mfn1, Ccnd2, Snord116l1, Ift88,
Smpx, Snord12, Map3k20, Mgst2, Ccnb1ip1, Mcf2, Ube2f, Spint1, Slc23a3, Mir879, Or10p22, Rnh1, Opn4, Rnf144a, Oxgr1, Clec4a4, Or1ad6, Tomm34, BC029722, Kdm4c, Lhx5, Fbxw2, Gpr142, Acsm2, Tdrd1,
Fam78b, Tmem143, Sema3g, Nrm, Hes2, Etohd2, Vamp7, Emilin1, H2ac13, Akr1b7, Tcaim, Ptpn12, Mir106a, Slc2a7, Ropn1l, Fbxl18, Polr3b, Gzmg, Stn1, Parvb, Asnsd1, Socs1, Glis1, Pik3ap1, Sohlh1,
Tshz2, CML3, Or5b108, Pex5l, Vrtn, Rex2, Siah3, Tas2r103, Mir704, 4930526I15Rik, Or5ac23, Gjc1, Calm3, Nppc, Klf13, Exosc1, Rnaseh2c, Btd, Or2c1, Usp35, Rnase11, Akr1d1, Mchr1, Pithd1, Mir7b,
Shpk, Vat1l, Mir344d-2, Cdk2ap2, Chrm4, Trpv2, Sirpa, Tas2r108, Gm10790, Atp2b2, EGAM-1C, Plekhg3, G6pc2, Defa40, Junb, Serpinb9f, Grb10, Sp2, Ankrd40, Btnl6, Ctdnep1, Or5b12, Cldn20, Usf3, Mir337,
Ror2, Fbxl6, Zc3h12d, Cyp4v3, BC053749, Emilin2, Dcun1d3, Mir683-1, Pla2g2a, Prickle2, Lrp3, Ffar2, Aoc1l1, Cmtm7, 4933432I09Rik, Dmc1, Zfp947, Cntfr, Usp13, Prss35, Asap2, Fhip2a, Usp49, Ell, Dr1,
Gak, Gas7, Vdac3, Rhoq, Rasa2, Cfap58, Or1ak2, Atp13a4, Tyms, Acot5, Arfgap2, Pate8, Cd300e, Mdfi, Schip1, Mir683-2, Aifm3, Rerg, Zfp110, Ctnna3, Nyx, Top3a, Gm9, Adipoq, Ei24,
Rassf3, Nicol1, Tpm3, D7Ertd443e, Cst3, Cgrrf1, Tagap, Rad51ap1, N4bp3, Epha8, Nos1ap, Cox5a, Fars2, Gm8579, Dhx32, Vmn2r80, Cars1, Mir122, Tmco5b, Bpifa6, Tubb2a, Ces2e, Copb1, Rab11fip3, Bcl2l10,
Rbx1, Mir126a, BC025920, Scamp5, Map3k15, Npc2, Plekhs1, Nudt21, Stoml1, Plbd2, Chrnb1, Dusp22, Rcan1, Katnbl1, Minpp1, Tamm41, Hand1, Scarb1, Rhox4f, Or5l14, Mir297c, Sspo, Ccdc22, Mir1912, Mrpl27,
Iqsec3, Zfp82, Esp1, Nol6, Pcnp, Cenpf, Uspl1, Aptx, Blcap, Mrps25, Harbi1, Kcne1, Mos, Vkorc1, Ifi30, Ncald, Tmem41b, Upk3a, Dleu7, Nudt16, Gabarapl2, Gm5134, Pcbp3, Or1j10, Lgmn,
Pak4, Nedd4l, Rgs22, Ppp3cb, Cts3, Mir546, Eda, Tmem267, Cck, Atp6v0a2, Astn2, Nabp2, Myl1, Kif2a, Neu2, Fam246a, Cpvl, Zkscan16, C1rl, Serpinb3d, Lat2, Krtap4-21, Lcor, Tlcd4, Zw10,
Lrfn4, Dcakd, G6pd2, Eci1, Ska3, Oip5os1, Trmt44, Fcrl6, Art4, Dnajc28, Tmprss3, Zfp236, Tsc22d1, Rhox4e, H2-Aa, Sh3gl2, Gjb3, Map7, Mixl1, Pigo, Prkag2, Wnt8a, Golga7, Teddm2, Nlgn1,
C8g, Snord65, Tead1, Mtx3, Zbtb21, Arpp19, Tank, Cldnd1, Taf2, Cebpa, Ppfia1, Sqstm1, 4632428C04Rik, Slc25a22, Chaf1b, P2ry6, Vmn2r111, Pigp, Gabrb3, Duxf4, Npdc1, Cd151, Rybp, Sfswap, Med16,
Esp4, Otop3, Pde4b, Impg1, Hagh, Pum2, Phka1, Bend7, Fbxo8, Galnt11, Snord64, Svbp, Ift70a1, Col25a1, Lmbrd2, Dnase2b, Asb3, Npy5r, Timm29, Cyp39a1, Camk2b, Cstf3, Aldoc, Spag11a, Lonp2,
Ces1a, Ms4a15, Nrg4, Klk1b5, Pex10, Vmn1r22, E430016F16Rik, Mir344c, Capn1, A330069E16Rik, Brsk1, Gpr183, Amz2, Poglut2, Thbs1, Heatr9, Aadacl4fm4, Golga7b, Itln1, Cd33, Taar7e, Tgfbr3, Cdc50b, Wdr17, Magea2,
Hey2, Pianp, Slc35a5, Gcnt3, D16Ertd472e, Cep128, Vegfa, Cldn10, Tbx21, Bnip1, Cysrt1, Abca15, BC049762, Mxi1, Unc45b, Parp14, Mir713, Or5an1, Hdhd3, Nim1k, Dnajc9, Cep295, Scaper, Or6b13, Sdk2,
Lipc, Fbxl9, Cntn4, Ccl28, Clcn3, Mir190b, F2rl2, Ostc, Mkrn2os, Acvr1c, Oxr1, Mpc1, Rreb1, Mbnl1, Cav2, Spink10, Serpina3g, Spag17, Ap4m1, 2610028H24Rik, Tmem14c, Slco1c1, Arf5, Wdr35, Rph3al,
Cyp7a1, Or5w18, Hsd3b2, Smyd1, Neurl3, Spink1, Snx8, Mrps15, Rps15a, Dctd, Mgat4e, Per3, Golm2, Ccl4, Or2h2, Kansl2, Tent2, Polk, Polrmt, Elavl4, Ggt5, C1qc, Fbxl3, Map7d3, Ttc13,
Ankrd48, Cacng7, Nlgn2, Nqo1, Ly6a, BC030307, Bdh2, Adm2, Tgm1, Adamts20, Or8b39, Gm1995, Gm12886, Lix1l, Atf3, Or11h4, Pard6g, Eif4ebp2, Apoa1, Kctd14, Meox1, Msl3l2, Or8h7, A130010J15Rik, Adamtsl3,
Morn1, Klrg2, Slc1a1, Rimklb, Slc34a1, Or52a5, Nat14, Lama4, Gml2, Adcy9, Sfi1, Lrrn3, Ptch1, Rad17, Cep97, Anxa13, Birc5, Sulf2, Mir695, Rn4.5s, Crisp4, Pcdhb11, Nherf1, Clec4a3, Pax6,
Fscb, Xiap, Snord116l2, Thbd, Nedd9, Umps, Urm1, Mir381, Afg3l2, Dgkz, Kxd1, Vmn2r76, Tssk2, Lrr1, Cxcl9, Taf1, 1700034H15Rik, 2300002M23Rik, Fam20c, 1700102P08Rik, Rhox13, Lsm5, Snora21, Cytl1, Slc17a9,
Klhl35, Pdlim1, Clrn1, Synpo, Adamts6, Mup7, Zdhhc21, Casp9, Meis2, Pik3r2, Vmn2r112, Snx19, Nup54, Snord116, Ptger2, Ppfibp1, Gria4, Itih5, Mlc1, Rps6ka1, Wdr48, Dbndd2, Relb, Foxc1, Csf1r,
Pole2, Oprd1, Mrfap1, Clec3b, Tars2, Donson, Gbp2b, Wwtr1, Gm5082, Zfp622, Vmn2r42, Hdac3, Psme4, S100a2, Slc9a9, Cxcl15, Aifm1, Hmgcll1, Pcdhb16, Hs1bp3, Gm266, AA415398, Galk1, Klf1, Krt222,
Ptprz1, Pkd1, Il18r1, Serpini1, Spmip5, Or2aa1, Dgat2l6, F7, Vmn1r211, Rab3il1, Rpl34-ps1, Mir298, F8, Shisal1, Vmn2r75, Eif2b3, Rsrc2, Prl3d3, Fpr-rs6, Or2d36, Helt, Card10, Wdr73, Pla2g12b, Ap2s1,
Cops3, Cyp4f39, Osbp, Adamtsl5, Krtap9-3, Or8b40, Ms4a19, Dcaf11, Or9a2, Mamstr, Trp53inp1, Glod5, Mcm3, Krtap4-13, Mb, Ctnna2, Pfdn1, Lvrn, Il17rb, Cfhr1, Pex12, Epb41l2, Ubap1l, Ncbp1, Mrpl1,
Srm, Ckap2l, Vmn1r203, Clec2e, Dok4, Or1aa2
